# colitis

Organism: Homo sapiens
Source: Harmonizome dataset HPO Gene-Disease Associations
Set type: phenotype
Association: gene-phenotype associations by mapping disease genes to disease phenotypes
Measurement: association by data aggregation

An inflammatory bowel disease that involves inflammation located_in colon. (Human Disease Ontology, DOID_0060180)

Genes (12):
- SKIC2 (SKI2 subunit of superkiller complex)
- GPIHBP1 (glycosylphosphatidylinositol anchored high density lipoprotein binding protein 1)
- IL10RA (interleukin 10 receptor subunit alpha)
- IGHM (immunoglobulin heavy constant mu)
- RFX5 (regulatory factor X5)
- RFXAP (regulatory factor X associated protein)
- CIITA (class II major histocompatibility complex transactivator)
- RFXANK (regulatory factor X associated ankyrin containing protein)
- LRBA (LPS responsive beige-like anchor protein)
- OPLAH (5-oxoprolinase, ATP-hydrolysing)
- IL10RB (interleukin 10 receptor subunit beta)
- PLCG2 (phospholipase C gamma 2)

Link: http://compbio.charite.de/hpoweb/showterm?id=HP:0002583
